Organism: Homo sapiens
Source: Harmonizome dataset GWAS Catalog SNP-Phenotype Associations
Set type: phenotype
Association: gene-phenotype associations by manual GWAS curation
Measurement: genetic association by data aggregation from genome-wide association and other genetic association studies

Genes (7):
- CDKN2B-AS1 (CDKN2B and CDKN2A antisense cis and trans regulatory RNA 1)
- CNNM2 (cyclin and CBS domain divalent metal cation transport mediator 2)
- STARD13 (StAR related lipid transfer domain containing 13)
- EDNRA (endothelin receptor type A)
- BOLL (boule RNA binding protein)
- ALDH2 (aldehyde dehydrogenase 2 family member)
- BET1L (Bet1 golgi vesicular membrane trafficking protein like)

Gene list: Intracranial aneurysm
Link: https://www.ebi.ac.uk/gwas/search?query=Intracranial aneurysm
